Organism: Homo sapiens
Source: Harmonizome dataset GWASdb SNP-Disease Associations
Set type: disease
Association: gene-disease associations by manual GWAS curation
Measurement: genetic association by data aggregation from genome-wide association and other genetic association studies

Genes (354):
ICAM1, CETP, ICAM5, ABCA1, LOC157273, PSKH1, ABO, HECTD4, S1PR2, MRPL4, GALNT2, HNF4A, PNPLA3, LIPC, APOB, ICAM3, F2, FADS1, LPL, PDE4A, APOC1, TTC39B, CMIP, RAVER1, PABPC4,
UBE2L3, SH2B3, STARD3, ATXN2, TRPS1, DOCK6, RELA, CDC37, NUTF2, SLC39A8, MMAB, ARL15, SAMM50, CELSR2, FPR3, TBL2, ABCA8, PARVB, FAM13A, DAGLB, RBM5, SNX13, NCAN, PGS1, NECTIN2,
STAB1, KCTD10, SMARCA4, MARCHF8, SLC9A9, MSRA, ZNF664, PTPN11, CPS1, TYK2, ANGPTL8, SETD2, PCIF1, ANK2, DNAJC13, FTO, C1orf220, COL19A1, SBNO1, EGFR, GSK3B, METTL25B, ANGPTL4, DPEP3, PCNX3,
NR1H3, ATG7, LOC100507053, DPEP2, COL13A1, GFOD2, POU2F3, TOMM40, GABBR2, TP63, FDFT1, CRACR2A, EHBP1L1, BTBD1, LOC100130357, WDR81, FARP1, SLC38A8, TLCD4-RWDD3, TBC1D7, PDE10A, ZNF236, LOC643339, LCP1, MYO1H,
FADS2, ST8SIA1, TCF7L2, PACRG, KIF26B, FHOD3, YIPF1, OAS3, SH3RF1, DCLK1, MACROD2, SEL1L3, CACNA2D1, NTRK3, SHLD1, FAH, HERPUD1, SLC46A3, PEBP4, COL27A1, ADAM12, CNTN4, CSMD1, FBXL17, ANGPT4,
TRAPPC8, CLN8, SCN9A, TRPM3, PTPRM, PCSK7, RBMS3, SCN3B, NEGR1, MICAL3, TMEM120B, LPAR1, TNS3, INVS, ERBB4, RBFOX1, TMEM106B, CLCN3, LDLR, NINL, DUOX1, SLIT2, HAND2-AS1, AUNIP, POU1F1,
KCNJ4, GABRG2, ZNF57, PRKCE, CRX, SCNN1A, CERS6, LRFN5, KIAA1671, DLG2, NPAS3, PCSK2, NHERF2, CCDC190, MTFR1L, ID4, TEX10, RMDN2, ECT2L, PTPRN2, PABPC1L, MECOM, LOXL2, PLB1, RAB3C,
SHROOM3, SRGAP1, PTPRD, CA12, EXOC6, PCDH9, ASIC2, TENM2, SLC14A2, GALNTL6, MFHAS1, PLCB4, SORCS3, RASGRP4, ALK, GINS1, LSAMP, ERP44, KIRREL3, HPCAL1, ARHGAP25, SYN3, ZSCAN16, PRKN, SASH1,
CAND1, SCN5A, ATXN10, SLC44A4, MIER2, USP13, JARID2, LAMC1, PRG2, CCDC28A, HTT, TMEM132D, RHOBTB1, FFAR4, HCG18, RCSD1, LOC729950, EHMT2, SHISA6, DLGAP1, ASZ1, ANKRD40CL, KAZN, CSMD3, TRIB1,
RYR2, SDK1, NUP93, CTNNA2, CRYL1, PLCB1, SIK3, ZNF212, NTM, SLC45A1, USP48, LINC00511, POLR2B, SCAPER, PDGFC, ZNF282, CGNL1, SEMA5A, MTHFD1L, LOC100132891, CELF2, PDE4D, DSCAM, CCR6, C4orf50,
GPM6A, TRIOBP, SYVN1, PRKCB, TTPAL, FLRT3, LRP1B, CHST11, SLC7A8, PFKFB3, SH2D3C, PALLD, ROR2, NCLN, IGF1R, BANF2, ARHGAP42, RAB31, ELOVL6, CNGB1, DRC1, ESR1, PIEZO2, SBF2, NELL1,
TCTN2, MCF2L, SKIC2, DZANK1, CER1, ADAMTSL4, DIAPH3, ROBO1, NUSAP1, KLRC1, RBFOX3, EFNA1, FAN1, UST, WHR1, GARRE1, CD48, MAP3K7, EPHA5, RPS6KA2, LAMC2, TJP2, ARID5B, C7orf33, MYO5C,
TIAM1, ANKS1B, FLJ45831, TMEM132B, HOPX, MKLN1, LRRC2, COL4A1, FRMD6, PIK3R5, GALNT13, ELAVL2, LOC100506207, GALNT14, PRKDC, MIR31HG, LINC00536, ZSCAN23, KCNJ6, NALCN, CFTR, INPP4B, BCAT1, THTPA, KCNQ1,
ENPEP, ACER2, FUT8, TPRG1, SEMA5B, TLCD4, NRG1, NCAM1, COL4A3, EYS, MYOM3, SLC15A2, TMEM163, IQGAP1, GPR139, IPO8, HHAT, CDH4, TECRL, TASOR, ADH7, PLD5, GCKR, CC2D2A, ATXN7L1,
ZHX2, PTPRG, RPS6KA1, RYR3

Set: lysosomal storage disease
An inherited metabolic disorder that involve an abnormal accumulation of substances inside the lysosome resulting from defects in lysosomal function. (Human Disease Ontology, DOID_3211)
Link: http://jjwanglab.org/gwasdb/gwasdb2/gwasdb2/go_trait/DOID:3211
